GO term: inner ear development
Species: Bos taurus
Database: Gene Ontology annotations
Description: The process whose specific outcome is the progression of the inner ear over time, from its formation to the mature structure.
Identifier: GO:0048839
Parent terms: is a animal gross anatomical part developmental process; part of ear development
Child terms with annotated genes: inner ear morphogenesis (24); otolith development (8); inner ear receptor cell differentiation (16); semicircular canal development (2); otic vesicle development (1); cochlea development (13)
Aspect: biological process
Evidence codes: IBA biological aspect of ancestor; IEA electronic annotation; ISS sequence or structural similarity

Genes annotated directly (4):
- EYA4 (EYA transcriptional coactivator and phosphatase 4): involved in, IBA
- PI4KB (phosphatidylinositol 4-kinase beta): involved in, IEA; IBA
- GJB2 (gap junction protein beta 2): involved in, IBA
- MSX1 (msh homeobox 1): involved in, ISS

Genes annotated directly: involved in, IEA (11):
SIX1, JAG1, STOX1, KCNQ1, A0AAA9SKG6, LHX3, NEUROG1, HOXA1, PCDH15, NEUROD1, TIFAB

Further genes annotated to more specific terms (37):
- MYO6 (myosin VI)
- SOBP (sine oculis binding protein homolog)
- PAFAH1B1 (platelet activating factor acetylhydrolase 1b regulatory subunit 1)
- COL2A1 (collagen type II alpha 1 chain)
- ATP8B1 (ATPase phospholipid transporting 8B1)
- TBX2 (T-box transcription factor 2)
- SLC44A4 (solute carrier family 44 member 4)
- PLS1 (plastin 1)
- TPRN (taperin)
- SLC30A4 (solute carrier family 30 member 4)
- TMIE (transmembrane inner ear)
- BLOC1S6 (biogenesis of lysosomal organelles complex 1 subunit 6)
- USH1C (USH1 protein network component harmonin)
- EPHA4 (EPH receptor A4)
- CHD7 (chromodomain helicase DNA binding protein 7)
- ADAM10 (ADAM metallopeptidase domain 10)
- SOD1 (superoxide dismutase 1)
- SPARC (secreted protein acidic and cysteine rich)
- ATG4B (autophagy related 4B cysteine peptidase)
- ATP6V1B1 (ATPase H+ transporting V1 subunit B1)
- OC90 (otoconin 90)
- IFT88 (intraflagellar transport 88)
- TFAP2A (transcription factor AP-2 alpha)
- NECTIN3 (nectin cell adhesion molecule 3)
- OTOP1 (otopetrin 1)
- SLC4A7 (solute carrier family 4 member 7)
- MYO3B (myosin IIIB)
- NECTIN1 (nectin cell adhesion molecule 1)
- EPHB2 (EPH receptor B2)
- GRXCR1 (glutaredoxin and cysteine rich domain containing 1)
- KCNMA1 (potassium calcium-activated channel subfamily M alpha 1)
- ATP2B2 (ATPase plasma membrane Ca2+ transporting 2)
- WHRN (whirlin)
- LRIG3 (leucine rich repeats and immunoglobulin like domains 3)
- TSKU (tsukushi, small leucine rich proteoglycan)
- MCM2 (minichromosome maintenance complex component 2)
- LRIG1 (leucine rich repeats and immunoglobulin like domains 1)
